GO term: negative regulation of T-helper 17 cell lineage commitment
Species: Danio rerio
Database: Gene Ontology annotations
Description: Any process that stops, prevents or reduces the frequency, rate or extent of T-helper 17 cell lineage commitment.
Identifier: GO:2000329
Synonyms: negative regulation of T-helper 17 cell fate commitment; negative regulation of Th17 cell lineage commitment; negative regulation of Th17 fate commitment
Parent terms: is a negative regulation of cell fate commitment; is a negative regulation of T-helper 17 cell differentiation; is a regulation of T-helper 17 cell lineage commitment
Regulates: negatively regulates T-helper 17 cell lineage commitment
Aspect: biological process
Evidence codes: ISS sequence or structural similarity

Genes annotated directly (2):
- loxl3a (lysyl oxidase like 3a): involved in, ISS
- loxl3b (lysyl oxidase like 3b): involved in, ISS
